Set: KNG1
Species: Homo sapiens
Database: Enrichr library BioPlex 2017
Set type: proteins that physically interact with the named protein or belong to its complex
Resource: http://bioplex.hms.harvard.edu/

Genes (13):
CTSO, TCTN1, GDPD1, CTSV, MRC2, VHL, ZNF562, P3H3, ANAPC1, PPP2R2C, SNX27, ANAPC5, CAPN1
